cysteine dioxygenase activity
Danio rerio, Gene Ontology annotations

Catalysis of the reaction: L-cysteine + O2 = 3-sulfino-L-alanine + H+.

Identifier: GO:0017172
Parent terms: is a oxidoreductase activity, acting on single donors with incorporation of molecular oxygen, incorporation of two atoms of oxygen
Aspect: molecular function
Evidence codes: IBA biological aspect of ancestor; IEA electronic annotation; ISS sequence or structural similarity

Genes annotated directly (1):
- cdo1 (cysteine dioxygenase, type I): enables, IEA; ISS; IBA
